# OVTOKO

Organism: Homo sapiens
Source: Harmonizome dataset CCLE Cell Line Gene Expression Profiles
Set type: cell line
Association: gene-cell line associations by differential expression of gene across cell lines
Measurement: gene expression by microarray

Human ovarian carcinoma cell line from clear cell adenocarcinoma. (BRENDA Tissue and Enzyme Source Ontology, BTO_0003499)

High expression (438):
GLOD5, BTBD10, LOC100506498, KNDC1, OR1G1, FRMD8P1, NDUFAF8, RPL13AP17, MC2R, PTH1R, C20orf144, CFAP20DC, ZGLP1, TEKTL1, KCNE1, CYP2C9, ITGAD, CALCR, SLC10A1, GHSR, CP, PYROXD1, LOC441025, HOXD-AS2, KLHDC7A,
CELA3B, TMEM95, RBKS, PRODH, IQCF2, C10orf62, SLIRP-OT1, CLEC4E, AVPI1, REG1CP, LOC100506271, FLJ45513, GRIN2D, PIK3CD-AS1, TGM7, RNF133, MTFP1, KRTAP8-1, CCM2L, LOC100505711, PCSK5, LINC00051, GPRC5C, SPATA32, CELA3A,
WFDC13, MTMR6, HILPDA, KASH5, OIT3, NMRK2, F9, LINC00475, USP29, CEACAM3, NR2E3, CD207, MOBP, CLEC4G, EDN2, RBFOX3, PSORS1C3, SEMA4B, SLC35F6, CBARP, HOGA1, PORCN, NYX, KCNJ16, OLIG3,
CIDEA, CSRP2, OPRD1, KCND3, CTRC, TULP1, BABAM2, FLVCR2, LOC100507156, B4GALNT2, SRD5A2, RNLS, GPR45, BCKDK, TAS2R3, PGK2, PBOV1, TNFAIP6, TK1, KIRREL1, FIGLA, CISD1, DPPA2, IGFN1, PGP,
OR2S2, HYAL6P, MYL3, MBL1P, DCAF12L1, NAPEPLD, SLC25A2, OR5I1, TGM5, DNAJB13, LOC100507384, FBXO8, CRHR1, KCNJ9, RSPH6A, WDR93, CDH16, ZNRF4, METTL21C, LOC100506325, DDX52, POGLUT2, PADI1, NFYC, LY6S-AS1,
KRTAP2-1, PRDM14, KCTD1, DNAJB8-AS1, TPD52L3, FIBCD1, SLCO1A2, DNAAF6, ACER3, CARD10, RELT, ANKRD2, VENTX, NEUROD4, TLL2, BIN1, IFNA21, WFDC3, INS, LOC100505685, COQ2, IQSEC3, LOC400620, CACNG5, TEX30,
SPINT3, MC3R, TRBV10-2, FMO2, IPMK, KRT27, LOC100128176, FER1L6-AS1, C8orf74, C20orf173, TSSK1B, CNGA1, UVRAG-DT, USP5, SSTR4, IGFBP1, FATE1, CLNK, NPTXR, OR12D2, TRAJ28, ADAM5, WDR54, LINC00317, LOC100507506,
GUCY2D, SPATA16, WNT8B, RNASE11, SPON1, SULT1C2, RPL13P5, PCDHB1, FOLR2, CSNK1G2-AS1, MAL, KCNQ4, GRM7, NEUROG1, A4GNT, ERLN, MRPL33, C22orf42, POM121L12, ANXA4, LINC00208, SPATA8, BCO1, CLDN16, NEURL1,
B3GNT4, CDC42BPG, CCDC198, NANOS2, TTLL10, RAB40A, ADAMTS10, CALML6, FLYWCH1, POFUT4, TCN2, SLC5A2, LOC286359, TEKT1, CIMAP2, LITAF, TPI1, FAM47C, TDRG1, SLC49A3, TEX56P, SGK2, AIPL1, WNT7A, SLC12A3,
STAC2, LRRC37A3, LCNL1, ARMH3, SLC28A1, LY6K, XCR1, EFHB, CD209, GNG13, TFAP2D, ASRGL1, LURAP1, ANGPTL4, GSC2, CBLL2, OR2F1, MCHR2, CALB1, ICAM3, SLC22A12, FBXO40, OR2F2, LINC00410, PCCA,
OPALIN, TLR8, POU5F1P3, ATP13A5, FLJ25758, MDGA1, ZDHHC16, PDE6A, FANCD2OS, NKAIN1, CHRD, PRKACG, IL4, KCNG3, TIGIT, RAB3IL1, RAPSN, SEPTIN12, SLC41A2, ADAD2, MLN, LINC00293, TERF1, GRIN3B, KAAG1,
CLDN10, SPEM1, GALNT1, EPS8L2, CLDN2, WWC2-AS2, KIFC3, PRG3, PDE1B, INF2, KRTAP4-11, ABHD12B, GDPD2, PRCD, ZNF597, ACE2, LOC100287576, KCNJ1, ZNF280A, CLCNKB, REC114, NANS, TBX6, KRT32, NOS1,
SULT1C4, MS4A5, LINC00477, NPL, ITPRID1, CMKLR1, CHMP6, TM4SF18, UBQLN3, GRIP2, KRTAP19-3, BMP8A, PKD1L1-AS1, SLC22A2, HOXB1, UXS1, BRICD5, ACTL7A, PRSS53, ASIC2, PNLIPRP1, RCAN2, GPRC6A, MRPL17, OTC,
EDDM3A, FLNB-AS1, PSORS1C1, GSTA3, DLL4, CCDC13, LOC100507389, PAX1, CYP2C18, ERI1, F2, GAL3ST1, HGC6.3, AHSP, WNT9B, ASPG, SPMIP9, SLC35F5, ECE1, RBP5, LORICRIN, CYP3A4, LMAN2L, PPME1, GPLD1,
LAMA3, LINC00226, SYNPO2L, C8orf58, UBQLNL, GLP2R, KCNIP1, BFSP1, DGCR5, SCNN1D, LOC284865, HHAT, PPP1R1A, LINC02860, DEFB132, GAPDH, SLC6A5, PAX8, AVPR1A, OR14J1, LINC00540, ACTR3C, ADAMTS18, DCANP1, TAAR5,
KRTAP13-1, LRRC3, DEFB118, GPAT3, HCFC1R1, AMH, PDZD7, STOX1, FPR2, KRT222, TCL6, RASSF7, LOC151484, PRSS55, KRT71, TRIM55, SPATA12, EXOC3L2, FLJ32255, ADAMTS8, UBE2NL, KPLCE, DARS1, SLC25A34, CEP44,
DCDC2, FBXO24, KRT37, WFDC9, DNASE1L2, SH2D4B, CACNG6, CRYBG2, DRC1, APOF, KLHL13, CRYM, LOC100129098, EDA2R, ENDOV, CYP2A13, SAP30BP, B3GALT5-AS1, TEKT3, ALOX15B, CUEDC1, TSGA10IP, CACNG2, FCAMR, PI16,
CITED4, ALG12, ZNF771, COLEC12, WDR27, PRODH2, CYREN, ADRA2B, CDKL5, GREP1, SCN7A, ASIP, TTLL9

Low expression (226):
ZNF580, ELP1, SEC16A, INTS3, SPG21, FBXW2, KANSL1, RAB14, SMG7, GAPVD1, SYNJ1, PPP6C, MORC2, MED17, TRIM65, MAML1, FUBP3, TP53BP1, HERC1, C9orf78, TAPT1, COPS7B, SPEN, ABCC10, NCOA6,
TOR1B, GOLM2, GPR107, CIZ1, SENP2, FSIP1, SETD1B, XRN1, AARS1, SIK3, CUL3, GDAP1, AGPAT3, STK16, CSNK1G1, RTF1, CROCCP2, SDE2, ANKHD1, PWWP2A, GIGYF2, VPS39, PLEKHM3, MSL2, GOLPH3,
GRIK1-AS2, GTF2I, KLHL20, ZBTB11, LRP5L, RBM18, CEP164, MNT, CCL8, PDCD7, FARSB, FAM20B, PIKFYVE, ETFDH, PEX1, TRAPPC14, CDK9, IFT54, KPNA1, HNRNPUL2, TRAPPC10, FEM1A, LARS1, AK9, ASB1,
DENND1A, RIMOC1, C9orf72, CCDC163, LOC100506379, HSPBAP1, AQR, ZNF490, PRRC2B, ARID1A, MRPL44, ZSCAN29, SPATA9, HMGCS1, TMEM101, NIPAL3, RNF20, ZXDC, EMC4, KLHL24, LRRC57, TSHZ1, ABITRAM, PHF2, SNX30,
ZNF770, LINC00526, NDUFS1, ALG1, USP8, ODC1, TGFBR1, RNF111, EHMT1, UBAC1, OXCT1, BRD2, ARID1B, ZNF836, TAF1, MED23, NPW, HERC2, BLOC1S6, SLC30A5, CDK13, NDUFAF1, BRD3, ZNF354A, TLE5,
EFCAB7, CD80, ZSCAN12, TOR3A, ZNF35, ADNP, PRDM10, H2BC9, ZBTB6, BKGD, TP53INP2, ZNF69, AMN, OR5K1, PCMTD2, NCCRP1, CAMSAP1, NUP214, RALGAPA1, NIPA2, C5orf22, BTG3, MCM3AP, BPGM, ATOSA,
NR2C2, C21orf91, ACAP2, RPAP1, H2BC17, CBL, PSME4, UBE3A, FBXO45, POGZ, KDM3B, EFL1, QSOX2, LOC646214, PSMB7, RABL6, ALKBH3, ODF2, TMEM87A, RABGAP1, JUNB, MED27, DTWD1, MAST3, SUSD6,
PPP1R2, MFSD1, ZNF106, ACAD8, CAB39, USP38, SPG11, CEP104, ZNF142, PPP1R10, ZNF202, UQCRC2, PCNX3, COX18, ITGA7, ICE1, RUFY1, ATP7A, H2BC21, TRIP4, BAHD1, PPP1R7, PPIP5K1, INPP5E, EDEM3,
TMEM203, TMEM200B, PLXNA3, CSK, MRAP2, RCBTB1, PICALM, PRPF4, IRF2BP2, USF3, RBM15, ZCCHC4, ANKRD27, INIP, RAB11FIP3, TMEM59, UBXN7, WDR31, PPP2R3B, BRD3OS, USP20, CARF, BPTF, YIF1A, PIGM,
USP21
